Microfold Cells
Homo sapiens, Enrichr library PanglaoDB Augmented 2021

Set type: marker genes of a cell type
Resource: https://panglaodb.se/

Genes (126):
RELB, GBP3, IL13RA1, CEACAM6, HELZ2, LAMB3, NFE2L2, JUNB, IER3, SSH3, VDR, MAPK13, CFB, IFI30, CTSH, CEBPD, TBC1D2, PI3, TAPBP, NFIB, CD14, APOL1, AHR, ANXA11, ANXA5,
ST14, S100A11, RBM47, CTSZ, DTX2, ZMYND15, IL1R1, KLF4, CD68, DTX3L, CXCL1, PARP12, PRSS22, FAM3D, FOXP4, IRF2, FBP1, SLC8B1, MARCKSL1, TACSTD2, CIMAP1B, IL1RN, EHD4, GJB2, SBNO2,
TCIRG1, SERPINA1, CTSB, ONECUT2, TICAM1, ICAM1, TNFAIP2, B4GALT1, LTBR, TULP4, RAC2, TYMP, TMEM127, GP2, MTF1, OAS1, MGAT1, SLPI, CYBA, NFIC, ANXA4, KLF5, TMPRSS2, ZBTB7B, RHBDF2,
ZC3H12A, CTSD, SLC67A1, SPIB, ANKRD22, TMBIM1, MVP, TNIP1, MFGE8, FOSL2, PGLYRP1, RAB20, SUSD6, FABP5, NFKBIA, SYNGR2, ARHGAP27, MPZL2, COXFA4L3, SPINT1, ZFP36, IFIH1, IL1R2, EHF, SOX8,
ABCC3, CCL20, IRF6, LGALS3, CLDN23, BATF2, BCL3, BHLHE40, CXCL8, TNFSF10, SCAMP2, LCN2, MIER3, UNC93B1, LAD1, LRP10, SAT1, B3GNT3, IL4R, HLA-C, OAS3, CAPG, CXCL16, TNFRSF1A, SECTM1,
GRN
